Organism: Homo sapiens
Source: Gene Ontology annotations
Aspect: biological process
Evidence codes: IEA electronic annotation; ISS sequence or structural similarity; NAS non-traceable author statement

Genes annotated directly (9):
- GRIN1 (glutamate ionotropic receptor NMDA type subunit 1): involved in, NAS PMID:17526495
- GRIN2A (glutamate ionotropic receptor NMDA type subunit 2A): involved in, NAS PMID:17526495
- GRIN2B (glutamate ionotropic receptor NMDA type subunit 2B): involved in, NAS PMID:17526495
- GRIN2C (glutamate ionotropic receptor NMDA type subunit 2C): involved in, NAS PMID:17526495
- GRIN2D (glutamate ionotropic receptor NMDA type subunit 2D): involved in, NAS PMID:17526495
- PDLIM4 (PDZ and LIM domain 4): involved in, ISS
- PVALB (parvalbumin): involved in, IEA
- SHISA6 (shisa family member 6): involved in, ISS; IEA
- SSH1 (slingshot protein phosphatase 1): involved in, IEA

GO term: excitatory chemical synaptic transmission
Synaptic transmission that results in an excitatory postsynaptic potential.
Identifier: GO:0098976
Parent terms: is a chemical synaptic transmission
